Organism: Homo sapiens
Source: Enrichr library Rummagene signatures
Set type: gene sets mined from supplementary tables of open-access papers
Resource: https://rummagene.com/

Labelled up (774):
SGCB TYRO3 ADCY9 USP18 MYOT PTRHD1 NDUFS7 FDX2 TAP2 ARL2BP ROMO1 RPP25 NDUFV1 FBXL3 COL6A1 PTDSS2 HPF1 TMED10 TRAPPC1 LAMC1 APOBEC3F DPY19L1 POLI COX6C RHOBTB2
HIGD2B TM9SF1 STX18 ADGRL1 LMNA PRCP DONSON MPC2 DERL2 LSS MME SCO2 UQCC3 HADHA MKNK1 SEMA5A DHCR24 PLOD2 TPST2 TRIM47 AMFR JTB DHRS7B ACAA1 CREBZF
CPNE1 CD248 ECHDC2 WASHC5 PDHX UNG GLIPR1 BCL9 PPP1R12B MATN2 EIF4E2 KDELR3 MZT2A TAGLN2 GUCD1 ZNF395 PCP4 COX8A PLLP RBFOX2 NRP2 NAV2 SLC44A1 PACSIN3 TAF4
CAPZA2 REEP5 ITM2B TMEM168 AXL BPNT2 FN3KRP KIF23 CCDC12 NSFL1C NFE2L3 HACL2 TMEM14C GPCPD1 SUMF1 SIGMAR1 SLC29A1 MRPL15 CDC42EP4 RASSF1 FSTL3 TTYH2 PPIC SPATS2L MAP4K3
MLPH ATP6V1C1 CDT1 DPM3 RNF139 SDHAF3 BACE2 GALNS PLOD3 BCL7C BACE1 TIMP2 RBM15B GCLM NR1H3 FADS3 MZT2B P4HB STIM1 TRAPPC5 ELF4 NUDT22 GADD45GIP1 ZFP91 ATPSCKMT
GSE1 DCPS NQO1 KIF20A MYL9 SP1 NES AVPI1 TRAM2 TMX2 GNAZ PRRX1 ATP5MG TMEM14EP HIBADH SUV39H1 UGP2 PCYOX1 GSTT1 CENPC CDC42EP3 PDK4 CHST7 PAOX IMP4
TMX1 SPTBN1 ERRFI1 RBP4 NUDT3 ASF1B MAD2L1 TGM2 GMPR POLA2 SCARF2 PHLDA1 PLEKHA1 TMEM126A CTDNEP1 TOR3A CFI GET3 APH1B RGMB TMEM97 VGLL4 PLP2 RBP7 TJP2
PDXDC2P FZD4 ADGRB2 REV1 PRKCH BTBD10 FCHSD2 CAPN15 TMEM14B IMPDH1 VSTM5 GLIS2 TPRA1 MRPS27 APOBEC3G KEAP1 ADAM15 AK1 RAB11FIP5 KCNQ1 FKBP2 CTSA TCEAL1 GNA11 POLD1
NID2 CYB561 FAM111A PLCB3 MICOS10-NBL1 NRGN RHOBTB1 EXOC5 SQOR MAGT1 FOXJ2 PRADC1 COL5A1 NAGA AACS THRA CSPG5 DENND3 ERBB3 CDC42EP5 PLEC ATPAF1 YWHAH CORO2A NPTXR
ADCK2 PRDX4 PPP1R14B ANGPTL4 CDK2AP2 SPOCK1 CTSK HLTF DAG1 MGMT ADM CASK GCHFR EI24 SDHAF2 TMEM35A FAM174B NFKB1 PHLDA3 REPIN1 FAH CDCA5 TOM1L2 GGH ARHGEF10
CAPZB ANXA6 CPNE2 UBE4B CAMTA1 CASP7 PHC3 ICMT AGPAT2 SCRIB COQ2 CLPTM1 MADD TSPAN4 CD81 MAN2A2 HEXB NDUFS8 ANKRD37 PER3 METTL13 PPT1 IMPA2 TYSND1 EXT2
EMP1 BTBD6 MMP15 PLAAT3 SLC71A2 VEGFB MCF2L ALCAM HADH CTDSPL RPS6KB1 PRKCA PLAU MRPL54 HTRA1 TMED1 LACTB RAB1B OTUB1 MT3 SRPRB GUSB TMEM186 SLC26A11 SLC40A1
RHOD MRPL4 GNA13 SP3 GPSM2 IDNK ZW10 NUDT9 LY6E COQ6 CYP2J2 PRKCB KATNAL1 HSBP1L1 CRYZ PSMB8 COLGALT1 ANK3 MTSS1 WEE1 RAB8B TACO1 PCM1 PAGR1 PIGT
ELP4 TPM1 ACADM CCDC117 BIN1 FGFR1 CHGB USP13 EXOSC10 EFNA1 ELP6 SGSH UBE2Q2 GFM1 USP37 BANF1 APOBEC3D IFRD2 WTIP PGRMC2 CTSS PATL1 ADPRS RAD17 CD276
LYSMD2 PKD2 TCTA PDE5A COCH B4GALT2 CLPB BAG1 TMEM109 SMIM12 RTRAF PPIB TSPO TOB1 AVEN TLE2 TCN2 SRD5A3 CROT KHNYN SLC20A2 P2RX4 USE1 PBX1 NTHL1
USP41P FNDC5 SLIT2 ARPC5 MTDH NINJ1 PAQR4 HIRIP3 SIPA1 ARID5B KAT2B CD320 SLC25A20 RDX SREBF1 IFI35 EMC1 DHFR PGBD5 TTC38 TMED9 PDLIM2 GOLPH3L RELCH GLI3
SELENOT KANK2 SLC16A2 ALDH3A2 REEP3 SMOC2 CBX6 ZFYVE26 POP1 TUBB6 ACTN4 S100A4 MAP2K5 RAB11FIP4 RBBP7 MMP11 RNF169 MYDGF THAP11 ACKR3 ARHGEF11 RB1 KDELR2 LATS2 MPPED2
DTYMK SERPINF1 TMEM14DP TM2D2 CD99L2 TRAM1 EEIG2 TUBGCP3 CST3 NENF LOXL2 HTRA3 RGS5 DPAGT1 FLNC DDRGK1 LRRC14 AZI2 SLC17A7 HIGD2A PLEKHA2 ACBD5 NDUFC1 EMP3 NCOA3
POLR2L RAD21 PAFAH1B3 COMTD1 CAV1 UBR7 SEMA4B NDUFB7 STBD1 CARHSP1 KCNS3 CAMK2G TM7SF3 CLN6 GRHPR NFIA UBE2L6 SMPD1 TMEM229B FZD5 EPB41L1 IFNAR1 NAGLU IL17RB CRAT
LRPAP1 NDUFA6 IQGAP1 MTUS1 MRPL21 CIC UBE2Z C1QL1 PNMA1 KAZN IGFBP6 ERLIN1 GPC1 AXIN2 BMPR1A HMBS PLCE1 ACOX2 UBL4A TYW2 MPZL2 TEDC1 AIMP2 CPQ NUCB2
TOE1 PARD6A CDK6 VPS11 MT2A PCBD1 COL3A1 BLOC1S1 ARAP1 PRNP SLC27A2 NGEF SRSF10 SHANK3 TIMELESS DHFR2 COL1A1 PODXL AAGAB LMF2 EFEMP1 MET TIMP1 MTCH2 ITGB1
NT5DC1 R3HCC1 GAS1 LAPTM4B SUSD1 VEZF1 SNX13 FNDC3B RAP1GDS1 PHF11 SH3D19 NDUFS6 ACACB ACACA VPS35L GAS2L1 PPP1R16A RNF19A MYCN DYNC2I2 ST3GAL4 PMF1-BGLAP MCRIP2 CCDC124 RBFA
DLST DERA NAP1L4 KAT5 POLG TADA1 CCNA2 GPAA1 DHRS13 MTX1 ANAPC13 COPS7A ARF6 HTATIP2 PPIE SIAE GLA SIK3 RBL2 NDUFB11 AOPEP NPTX2 MYL6 SPR CTDSP1
SLC35F5 NAGK MTHFD1 TP53I13 TK1 MT1X IRAG1 TMCO4 STMN2 GNG2 SLC66A3 SIVA1 CAMK1 MED4 ASL LPCAT4 ALDH9A1 EXO1 RTN3 WDR18 SYNE2 PES1 APOC1 IARS2 MRPL16
NIPA1 STEAP3 SWAP70 KIF4A NAIF1 TICAM1 ITM2C CHPT1 ABCA3 DSN1 MOB3A APOBEC3H TNNC1 RPA2 CXCL12 RAB6B MIPEP RIC8A RGCC ANPEP TTLL12 MYLK PLPP2 NFS1 SGPP1
HOMER2 FANCC ATP5MGL IRF3 SDF4 GSTP1 RGS2 POLR2K PUF60 FBN1 DCLK2 QTRT1 MMRN1 COMMD9 MYLIP LAMA5 JAZF1 NR1D2 GLB1L2 ZDHHC2 DHX36 ATPAF2 ETS1 SLC26A6 CERS2
SUCLG2 CASP3 CHST14 VPS28 DDB2 UFSP2 MPDU1 CERT1 IGFBP2 TREX1 ETFB HSF2 SSNA1 NDUFC2-KCTD14 LGALS8 POLD2 PCOLCE WDR33 MRPL23 SDHAF1 TMEM9B GOLGA1 SMAD3 TGFB1 PRKD1
ABHD3 CA11 SNRNP25 OTUD4 AHNAK2 PHF19 FBXO3 NPR2 COPZ2 PMF1 TRPC1 ZFP36L1 SIRPA SOX18 TACC1 NBL1 PLOD1 RAB1C LSM14B HOXA10 SACK1H STK38 ERI3 SOCS3 CUX1
PITPNM1 GALNT14 ADCY3 POLE4 REEP1 PICALM GFUS PDXDC1 CAST CCDC22 IGF2BP3 HHEX SPAG5 MRC2 CTR9 MRPL24 KIF4B TESC CENPB NDUFC2 CBX7 PSMG3 DRAP1 TSEN54 SLC9A6
TARDBP TMEM123 ATP5MC1 ENSA SPPL2A PKN3 TGFBR3 NMI MVB12A QPCT FTSJ3 SYNPO2 SLC48A1 APOBEC3B TMEM37 NTAQ1 TYMS SCMH1 NEURL1B PLS3 REEP6 SLC39A11 PSMC3 CEP55 NDUFB9
FUNDC2 PITX1 RAB14 SYPL1 GRAMD4 PRDX5 IGIP VPS54 BEND7 PDE6D SULF2 CKAP5 CDCA3 SUCO RAPH1 PIGU TMEM160 ATP5PD TMEM50B NFU1 RAMP1 ATL3 MSN TDRD7

Gene list: PMC9044796-13048 2022 986 MOESM1 ESM.xlsx-up GSE73935 2-logFC
Study: PMC9044796, GSE73935
